Organism: Homo sapiens
Source: Harmonizome
Sets of proteins targeted by drugs by data aggregation

S1PR2 (S1P D20:1)
PDE5A (OSI-461)
CACNA1G, CACNA1I, CACNA1H (TRIMETHADIONE)
P2RY12 (COMPOUND 4 [PMID: 22984835])
GALR3, GALR2 (SPEXIN-1)
TSHR (KINETIN)
HSP90AA1, TP53, CYP3A4 (SULCONAZOLE NITRATE)
RYR2, RYR1, SCN10A, HTR3A (PROCAINE; A benzoate ester, formally the result of esterification of 4-aminobenzoic acid with 2-diethylaminoethanol but formed experimentally by reaction of ethyl 4-aminobenzoate with 2-diethylaminoethanol. (Chemical Entities of Biological Interest Ontology, CHEBI_8430))
INSR (INSULIN GLULISINE, HUMAN)
CTAG1A, LY75, CTAG1B (RASDEGAFUSP ALFA)
F10 (EDOXABAN TOSYLATE)
FSHR (FOLLITROPIN BETA)
TOP2A (MAKALUVAMINE F)
CCR8 (ZK 756326)
CFTR (UCCF-339)
ITGB6, ITGAV (STX-100)
CLK3, CLK1, DYRK1A (ETHYL 3-[(E)-2-AMINO-1-CYANOETHENYL]-6,7-DICHLORO-1-METHYL-1H-INDOLE-2-CARBOXYLATE)
CEACAM3, CEACAM1, CEACAM5 (ARCITUMOMAB)
RET (RET INHIBITOR HS-10365)
RXRG, RXRB, RXRA (COMPOUND 28 [HEITEL ET AL., 2019])
KDM6A (BET INHIBITOR)
PTGS1, PTGS2 (ISOXICAM)
FGFR2, FGFR3, FGFR1 (HMPL-453)
SSTR2 (ANALOG 30 [PMID:18543899])
HTR1A (GR 218,231)
PLAU (COMPOUND 4 [PMID: 18163548])
RARA (BMS-189532)
MAPKAPK2 (MK2A INHIBITOR)
JAK2 (COMPOUND 13 [PMID: 35653642])
CSF3 (INTERLEUKIN-3)

Collection: DGIdb Drug Targets 2026
